# ZNF333 (zinc finger protein 333)

Organism: Homo sapiens
Source: ChEA3 tissue library, muscle
Content: genes co-expressed with the factor in samples of this tissue

Co-expressed genes (300):
SPATA17 RHD CRB1 SCYL3 RP11-24B13.2 GARIN2 RP11-358L22.2 SOX2 RP11-484L7.1 MSR1 PLD5 Z97634.3 HTATSF1P1 SPATA4 EYA1 AC006509.7 RGS12 CCNI2 RP5-994D16.11 SLC60A2P1 RP11-179A10.2 RP11-113I24.1 VSX2 RPS20P2 RPS20P35
RP11-290O12.1 RBM22P2 RP11-344L13.1 RAX ZNF397 DCD RPS23P8 MYADML RPS6P7 AC016700.6 TBR1 RP11-390K5.1 TYR SHH EXPH5 RPL39P3 ZNF688 RP1-190J20.2 CH507-152C13.3 RP11-354K4.1 HNRNPA1P40 STK31 RP11-694O4.1 MMAB MTND6P10
DAPL1 SRGAP1 UBXN6 AC005255.3 RP11-1217F2.18 RP11-328L11.1 PAX6 SLC3A1 STPG1 PCDHB1 RP11-761N21.2 RP11-154D6.2 RIT1 B3GAT2 ATOH7 RP13-93L13.2 AP000619.5 RPL41P2 RP11-617J18.1 MTND1P23 ARHGEF26 AMER3 MTND6P13 RGS16 MIXL1
MTND2P6 CTD-2521M24.4 AC073055.2 CRABP1 CTD-2224J9.4 RP6-166C19.22 LYPD4 NF1P3 AGGF1P5 LCMT2 CMB9-22P13.1 PTAFR RP11-567B20.2 RP3-499B10.3 KATNBL1P1 APOBEC3D RP5-928E24.4 YIPF4 RP11-1217F2.17 OR5T3 MTND2P7 HNRNPDP2 CAPN12 POU4F2 SAG
RP11-563H6.1 PCDHA1 CNNM2 SLC24A2 CTD-2272G21.1 PLSCR5 GDPGP1 RP11-404E12.1 SH2D3A RP11-628J14.1 MARCKSL1P2 GTF2IP13 USP8 RP11-483E23.3 SLC26A4 PPM1K PAX5 AC005752.10 TRIM77BP GPM6A RP3-416J7.1 MYO15A RP11-185J20.2 CNR2 ELL2P3
PDZD7 CTC-479C5.12 RNFT2 PRRG3 RP11-331O9.2 RPS29P24 VN1R17P AVL9 CCDC74BP1 RP11-107P7.2 ZC3H8 AC026271.5 OR6C3 GCNT4 CREG2 OR4U1P C3orf62 ZNF286B NEUROD1 RP3-468B3.4 FABP7 FGF19 OPRPN CRYBA1 ZNF26
OR4K15 PSD4 NANOGNBP1 CTC-575D19.1 RFC3P1 RP11-123C21.2 OR6K5P RP4-724P12.2 ANKRD13D AC012497.2 AC000367.1 PCDHA5 GALP RP11-324H7.1 GAGE12H BLOC1S3 SCIN OR4K12P HES5 CTD-2062F14.2 CPB1 RPSAP48 RP11-93O17.2 OR4K1 CSAG1
CNTN2 ZNF891 VN1R31P SLC13A5 HS3ST1 OR8V1P OR4A44P VN1R36P LIPH ZNF70 BTN3A2 SCLY GPLD1 ELAVL4 AL031601.5 BEX1 SLC25A45 CHST12 OR5A1 OR6C74 BCL11A NAALADL2 ZNF285 ZNHIT1 OR4K6P
MYO3B RAPGEF4 RIC8B FABP5P4 CELF4 MAGEA3 AC009091.1 RAB28P1 PAN3 ZNF462 CA5A BEX3 RP11-955H22.4 IL5RA CDC42SE2 ZBTB8A COMMD4 CHST6 NAP1L6P SPACA1 CEP41 GJA10 OR7E41P ZNF101 OR4A3P
GGT6 CNDP1 RP11-298E10.1 BMPR1B ZNF527 RP11-1113C11.2 ZNF571 FZD3 KSR2 CNTLN RP4-614C10.4 OR4L1 OTX2 CYP2C44 RP11-691N7.6 RPS6KA5 RIC3 SIX3 ZNF493 RPS27P18 MT-CYB OR5W1P DCT MARVELD3 SPRR1B
GSTO2 TNFSF14 MIR9-1HG EFCAB11 ZBTB25 MTO1 OR8B2 TUBGCP4 ATXN3 ZNG1A ZNF793 APOOP1 LLPHP1 TAAR9 FEZF1 MC4R GCM1 PIK3C3 AP000568.2 TAGLN3 TTC7B GRM6 RPF2P2 TTC39B SLC35E3
AC009313.2 METTL8 CYP2C9 SCAI ZBTB8B RP11-386I23.1 MPZL3 C12orf76 NEUROG1 IKZF3 CACNA1A HLA-DQA1 ZNF829 CLRN1 XKR4 ST8SIA1 ZNF426 NCMAP NOPCHAP1 TRPM3 TMC2 INO80C YWHAZP8 SLFN12L GLB1L3
